Gene set: regulation of synapse assembly
Species: Homo sapiens
Database: Harmonizome dataset GO Biological Process Annotations 2015
Description: Any process that modulates the frequency, rate or extent of synapse assembly, the aggregation, arrangement and bonding together of a set of components to form a synapse. (Gene Ontology, GO_0051963)
Link: http://amigo.geneontology.org/amigo/term/GO:0051963
Set type: biological process

Genes (39):
CUX2, AGRN, NRXN1, OXT, SLIT1, NLGN1, PDLIM5, GHRL, CBLN1, MEF2C, MUSK, WNT5A, WNT7A, SIX4, LRRC4B, NRXN3, SRPX2, NLGN2, SYNDIG1, PTK2, BDNF, NLGN3, SIX1, CBLN2, EPHB2,
OXTR, GPRASP3, UBE2V2, MECP2, RAB17, EPHB1, THBS2, GRIN1, ASIC2, EPHB3, CHRNB2, ROBO2, GHSR, NECTIN1
